# Supraglottic laryngeal cancer

Organism: Homo sapiens
Source: Enrichr library Rare Diseases AutoRIF Gene Lists
Set type: genes associated with a disease
Resource: https://amp.pharm.mssm.edu/geneshot/

Genes (153):
SRL, TEF, SDC1, BIRC5, MIB1, COIL, MMP14, IL10, GAN, FADD, PHF20, TP53, ATM, NODAL, SELL, NOS2, EPCAM, RIOX2, CD44, GSTT1, FEV, LYVE1, DARS1, F2, MAL2,
MVD, NF1, HP, TRPM2, SLC2A3, NMS, CYP1A1, TTF1, ETS2, STAT3, HGF, POR, CA9, BAD, PTER, MKI67, PTS, CYP2E1, MT3, CDX2, VEGFA, PROM1, MARCO, F3, OSCAR,
PTGS2, TGFB1, REN, EGFR, PPBP, MMP2, TARS1, EPHX2, EVPL, VEGFC, KLF5, BSG, CD34, ILK, ADM, OAT, PTK2, CEACAM5, MUC1, MAL, CD4, CD79A, CHM, ARC, ETS1,
ID3, SLC2A1, GSTM1, CAD, CASP3, MYC, BCR, AREG, CDKN2A, GAL, STRAP, FGF2, BID, CYP2D6, ACE, PARK7, PON1, CDH3, PCNA, CDKN1A, VIP, PTEN, RET, GAPDH, TNN,
MTHFR, TNF, CCS, EIF4E, POLE, CD68, ANXA2, ERAS, BAX, VEGFB, NAGA, PIK3R5, PPIA, NME1, NUCLEOLIN, SLPI, GSTM3, GRP, DBP, NMU, CD80, TYR, PAM, ANG, VCP,
PIR, BRMS1, SH3GL2, TG, AMT, PAH, KLK10, CCND1, ADA, KY, AGA, NRP1, FAS, POMC, HIF1A, MAPK10, BOLL, INHA, NF2, PRC1, PDPN, RHO, CPM, ERBB2, BMI1,
GALE, KLF17, ABO
